epithelial tube morphogenesis
Homo sapiens, Gene Ontology annotations

The process in which the anatomical structures of a tube are generated and organized from an epithelium. Epithelial tubes transport gases, liquids and cells from one site to another and form the basic structure of many organs and tissues, with tube shape and organization varying from the single-celled excretory organ in Caenorhabditis elegans to the branching trees of the mammalian kidney and insect tracheal system.

Identifier: GO:0060562
Parent terms: is a morphogenesis of an epithelium; is a tube morphogenesis
Child terms with annotated genes: embryonic heart tube morphogenesis (45); branching morphogenesis of an epithelial tube (58); mammary gland duct morphogenesis (5); endothelial tube morphogenesis (14); renal tubule morphogenesis (45); otic vesicle morphogenesis (5); metanephric tubule morphogenesis (8); epithelial tube formation (58); nephric duct morphogenesis (6)
Aspect: biological process
Evidence codes: IDA direct assay; IEA electronic annotation

Genes annotated directly (1):
- PRKX (protein kinase cAMP-dependent X-linked catalytic subunit): involved in, IDA PMID:17980165

Genes annotated directly: involved in, IEA (4):
ACVR1, ACVRL1, KDR, SLIT2

Further genes annotated to more specific terms (160):
PAX2, SOX9, MESP1, BBS7, PKD1, CELSR1, NPHP3, IRX3, IRX2, KLHL3, WNK4, MIR16-1, SMO, MTHFD1L, LGR4, RALA, SKI, PTCH1, MTHFR, EDNRA, GRHL3, SCRIB, GDNF, HOXA11, WT1,
ENG, EPHA2, SOX8, NDRG4, OSR1, DVL2, TRAF6, KDM2B, BSG, LRP2, TGFBR2, FGF10, STARD13, CTSH, TGFB2, RHOA, SOX17, SHH, RYR2, WNT11, SPRY1, IFT122, GDF2, CCDC40, SALL1,
CTSZ, VASP, PAK1, BMP2, HES1, BMP7, CSNK2B, NKX2-1, PAX8, VEGFA, GATA4, BCL10, MKKS, HAND1, NOTCH2, CASR, MET, LMO4, PERP, KIF26B, APLNR, HS3ST3B1, PROX1, RBPJ, IHH,
VANGL2, DLL1, FUZ, TBX2, TACSTD2, CITED1, PKHD1, SLC39A12, BMP4, TCF21, SIX1, SFRP2, GATA3, ASB2, TSC2, BBS5, DLC1, FGFR2, PKD2, GPC3, MKS1, BBS4, STIL, MEGF8, MEF2C,
ZIC3, FOXN4, NRARP, EHF, TMEM59L, TGFB1, IRX1, RHOB, GLI2, SEMA3E, NOTCH4, SOX18, DLL4, TCAP, NPNT, BMP5, HOXD11, NKX3-1, CCM2, MIR15B, HS3ST3A1, FOLR1, SRF, PRICKLE1, FOXD1,
TBX20, MYC, GRHL2, FOXH1, DEAF1, SETDB2, PHACTR4, PLXNB2, CSF1R, FGF1, PRKD2, MICAL2, NKX2-5, LHX1, FGF2, MTSS1, DNAAF1, GREM1, NRP1, CCDC39, PODXL, HES5, RASIP1, TIE1, NOG,
DNAAF19, CTNNB1, MIR21, DVL1, MTHFD1, COBL, SEMA4C, NOTCH1, CEP290, COL4A1
